facial nerve morphogenesis
Homo sapiens, Harmonizome dataset GO Biological Process Annotations 2025

The process in which the anatomical structure of the facial nerve is generated and organized. This sensory and motor nerve supplies the muscles of facial expression and the expression and taste at the anterior two-thirds of the tongue. The principal branches are the superficial opthalmic, buccal, palatine and hyomandibular. The main trunk synapses within pterygopalatine ganglion in the parotid gland and this ganglion then gives of nerve branches which supply the lacrimal gland and the mucous secreting glands of the nasal and oral cavities. (Gene Ontology, GO_0021610)

Link: http://amigo.geneontology.org/amigo/term/GO:0021610
Set type: biological process
Association: gene-biological process associations from curated gene annotations
Measurement: association by literature curation

Genes (7):
- PLXNA3 (plexin A3)
- SEMA3A (semaphorin 3A)
- EGR2 (early growth response 2)
- SEMA3F (semaphorin 3F)
- NRP1 (neuropilin 1)
- PLXNA4 (plexin A4)
- NRP2 (neuropilin 2)
